Sirt6
Mus musculus, miEAA, TransmiR Transcription factors precursor

microRNAs (2):
mmu-mir-101c mmu-mir-6391
